Pathway: gamma-Cystathionase Deficiency (CTH)
Species: Homo sapiens
Database: PathWhiz, Enrichment Map gene sets
Identifier: PW000490

Genes (2):
CBS, CTH
